Organism: Homo sapiens
Source: ScType database
Tissue: Stomach

Expressed markers (15):
MBOAT4, CDK5R2, RP11-82C23.2, PTF1A, CACNA1A, RFX6, GAST, RBPJL, NKX2-2, FEV, PAX6, SLC18A1, GHRL, HAP1, CRYBA2

Cell type: Neuroendocrine cells, Stomach
